DTNA (Homo sapiens): relations recorded in MSigDB transcription factor motif sets

DTNA has its expression controlled by ATP12A; CDX2; CEBPD; FOXC1; FOXD3; FOXF2; FOXJ1; FOXJ2; FOXL1; FOXO1; FOXO3; FOXO4; FOXQ1; GFI1; JUN; LEF1; MAFG; MEF2A; MYC; NFE2; NFE2L1; NR3C1; PAX2; PAX4; POU2F1.
DTNA has its expression controlled by POU6F1; REPIN1; RFX1; RORA; SOX5; SRY; TP53; ZEB1; ZHX2.